GO term: phosphatidylinositol-3,4,5-trisphosphate 3-phosphatase activity
Species: Mus musculus
Database: Gene Ontology annotations
Description: Catalysis of the reaction: phosphatidylinositol-3,4,5-trisphosphate + H2O = phosphatidylinositol-4,5-bisphosphate + phosphate.
Identifier: GO:0016314
Synonyms: PI(3)P 3-phosphatase activity; PI(3,4,5)P3 3-phosphatase activity; PtdIns(3,4,5)P3 3-phosphatase activity
Parent terms: is a phosphatidylinositol trisphosphate phosphatase activity
Aspect: molecular function
Evidence codes: IBA biological aspect of ancestor; IDA direct assay; IEA electronic annotation; ISO sequence orthology; ISS sequence or structural similarity

Genes annotated directly (4):
- Inpp5e (inositol polyphosphate-5-phosphatase E): enables, ISO; IEA
- Tpte (transmembrane phosphatase with tensin homology): enables, IBA; ISO
- Pten (phosphatase and tensin homolog): enables, IDA PMID:9778245; IEA; ISS; IBA; 1 more
- Ptprq (protein tyrosine phosphatase receptor type Q): enables, IEA
